phenylalanine-tRNA ligase activity
Drosophila melanogaster, Gene Ontology annotations

Catalysis of the reaction: ATP + L-phenylalanine + tRNA(Phe) = AMP + diphosphate + L-phenylalanyl-tRNA(Phe).

Identifier: GO:0004826
Synonyms: phenylalanyl-tRNA synthetase activity
Parent terms: is a aminoacyl-tRNA ligase activity
Aspect: molecular function
Evidence codes: IBA biological aspect of ancestor; IDA direct assay; IEA electronic annotation; IMP mutant phenotype; ISS sequence or structural similarity; TAS traceable author statement

Genes annotated directly (3):
- alpha-PheRS (Phenylalanyl-tRNA synthetase, alpha-subunit): enables, IDA PMID:25427601; TAS PMID:26761199; IEA; IBA
- beta-PheRS (Phenylalanyl-tRNA synthetase, beta-subunit): enables, IDA PMID:25427601; TAS PMID:26761199; IEA
- PheRS-m (Phenylalanyl-tRNA synthetase, mitochondrial): enables, TAS PMID:26761199; IMP PMID:34878141; IEA; ISS; 2 more
